Organism: Homo sapiens
Source: DGIdb

Targets (5):
- HTR1B (5-hydroxytryptamine receptor 1B): inhibitor; GuideToPharmacology
- HRH1 (histamine receptor H1): inhibitor; GuideToPharmacology
- HTR1A (5-hydroxytryptamine receptor 1A): inhibitor; GuideToPharmacology
- HTR2A (5-hydroxytryptamine receptor 2A): inhibitor; GuideToPharmacology
- HTR1D (5-hydroxytryptamine receptor 1D): inhibitor; GuideToPharmacology

Compound: PIPAMPERONE
